long-chain-alcohol oxidase activity
Rattus norvegicus, Gene Ontology annotations

Catalysis of the reaction: 2 long-chain alcohol + O2 = 2 long-chain aldehyde + 2 H2O.

Identifier: GO:0046577
Synonyms: fatty alcohol oxidase activity; long-chain fatty alcohol oxidase activity
Parent terms: is a oxidoreductase activity, acting on the CH-OH group of donors, oxygen as acceptor
Aspect: molecular function
Evidence codes: ISO sequence orthology

Genes annotated directly (1):
- Aldh3a2 (aldehyde dehydrogenase 3 family, member A2): enables, ISO
